# protein phosphorylation

Organism: Saccharomyces cerevisiae S288C
Source: Gene Ontology annotations
Aspect: biological process
Evidence codes: HDA high-throughput direct assay; IDA direct assay; ISM sequence model

The process of introducing a phosphate group on to a protein.

Genes annotated directly (6):
- PBS2 (mitogen-activated protein kinase kinase PBS2): involved in, IDA PMID:7681220
- GCN2 (serine/threonine-protein kinase GCN2): involved in, IDA PMID:10983975; IDA PMID:1739968
- CMK2 (calmodulin-dependent protein kinase CMK2): involved in, HDA PMID:16319894; IDA PMID:2061341
- YPL150W (non-specific serine/threonine protein kinase): involved in, HDA PMID:16319894
- FMP48 (protein kinase FMP48): involved in, HDA PMID:16319894; ISM PMID:17557329
- IKS1 (protein kinase IKS1): involved in, HDA PMID:16319894

Shown not to apply (1):
- COQ8 (protein kinase COQ8): involved in, IDA PMID:27499294

Further genes annotated to more specific terms (7):
IPL1, ISR1, ATG1, TDA1, TOR1, YPK3, TPK1

Identifier: GO:0006468
Synonyms: protein amino acid phosphorylation
Parent terms: is a phosphorylation; is a protein modification process
Child terms with annotated genes: peptidyl-serine phosphorylation (7); peptidyl-threonine phosphorylation (2); protein autophosphorylation (2)
